peptidyl-lysine N6-myristoyltransferase activity
Macaca mulatta, Gene Ontology annotations

Catalysis of the transfer of a myristoyl group to the N6 nitrogen atom on a lysine residue of a peptide or protein molecule.

Identifier: GO:0018030
Parent terms: is a myristoyltransferase activity; is a catalytic activity, acting on a protein
Child terms with annotated genes: CoA-dependent peptidyl-lysine N6-myristoyltransferase activity (2)
Aspect: molecular function
Evidence codes: IEA electronic annotation

Genes annotated directly (2):
- NMT2 (N-myristoyltransferase 2): enables, IEA
- NMT1 (N-myristoyltransferase 1): enables, IEA
